Organism: Homo sapiens
Source: Harmonizome dataset GO Biological Process Annotations 2015
Set type: biological process

Genes (13):
- NAT8 (N-acetyltransferase 8 (putative))
- NCSTN (nicastrin)
- APEH (acylaminoacyl-peptide hydrolase)
- NAT8B (N-acetyltransferase 8B (putative, gene/pseudogene))
- MME (membrane metalloendopeptidase)
- UNC13A (unc-13 homolog A)
- ACE (angiotensin I converting enzyme)
- PSEN1 (presenilin 1)
- BACE1 (beta-secretase 1)
- REN (renin)
- BECN1 (beclin 1)
- PSEN2 (presenilin 2)
- IDE (insulin degrading enzyme)

Gene set: beta-amyloid metabolic process
The chemical reactions and pathways involving beta-amyloid, a glycoprotein associated with Alzheimer's disease, and its precursor, amyloid precursor protein (APP). (Gene Ontology, GO_0050435)
Link: http://amigo.geneontology.org/amigo/term/GO:0050435
